abolished protein localization to medial cortical node
Schizosaccharomyces pombe, PomBase single-locus phenotype annotations

A cell phenotype observed in the vegetative growth phase of the life cycle in which the localization of a protein to the medial cortical nodes is abolished.

Identifier: FYPO:0003919
Synonyms: abolished protein localisation to medial cortical node; abolished protein localization to cortical medial dot; abolished protein localization to medial cortical node during vegetative growth; abolished protein localization to medial cortical nodes; protein localization to medial cortical node abolished
Parent terms: is a abnormal protein localization to medial cortical node
Child terms with annotated genes: abolished protein localization to medial cortical node, with protein mislocalized to cytoplasm (4); abolished protein localization to medial cortical node during mitotic interphase (5)

Genes whose perturbation gives this phenotype (9):
- rng2 (IQ motif containing GTPase activating protein): rng2-D5 (amino_acid_mutation, Not assayed or wild type, microscopy) PMID:23615450
- wee1 (protein kinase Wee1): wee1-151-end(deltaN) (partial_amino_acid_deletion, Overexpression, microscopy) PMID:29514920
- mid1 (anillin-related medial ring protein Mid1): mid1-(1-420) (partial_amino_acid_deletion, Overexpression, microscopy) PMID:22427686; mid1-(1-100)-(401-680) (partial_amino_acid_deletion, Knockdown, microscopy) PMID:22427686; mid1-helix* (amino_acid_mutation, Not assayed or wild type, microscopy) PMID:30853434; 9 more
- myo2 (myosin II heavy chain myo2): myo2deltaIQ1deltaIQ2 (partial_amino_acid_deletion, Not assayed or wild type, microscopy) PMID:21422229
- gef2 (RhoGEF Gef2): gef2(1-443) (partial_amino_acid_deletion, Not assayed or wild type, microscopy) PMID:23966468; gef2(1-958) (partial_amino_acid_deletion, Not assayed or wild type, microscopy) PMID:23966468; gef2(1-210) (partial_amino_acid_deletion, Not assayed or wild type, microscopy) PMID:23966468; 1 more
- cdr2 (serine/threonine protein kinase Cdr2): cdr2delta (deletion, microscopy) PMID:19474789; cdr2-E177A (amino_acid_mutation, Not assayed or wild type, microscopy) PMID:19474789; cdr2(1-600) (partial_amino_acid_deletion, Not assayed or wild type, microscopy) PMID:24508166; 3 more
- ark1 (aurora kinase): ark1-T8 (unknown, Not assayed or wild type, microscopy) PMID:34382912
- cdc4 (myosin II light chain cdc4): cdc4delta (deletion, microscopy) PMID:21422229; cdc4-8 (amino_acid_mutation, Not assayed or wild type, microscopy) PMID:21422229
- nod1 (protein Nod1): nod1delta (deletion, microscopy) PMID:23966468; nod1(1-209) (partial_amino_acid_deletion, Not assayed or wild type, microscopy) PMID:23966468; nod1(1-328) (partial_amino_acid_deletion, Not assayed or wild type, microscopy) PMID:23966468

Further genes annotated to more specific terms (2):
arf6, syt22
